Organism: Homo sapiens
Source: Rat Genome Database disease ontology annotations
Evidence codes: IAGP association of genotype and phenotype

Genes annotated directly (1):
- AFG2B (AAA ATPase AFG2B): IAGP from ClinVar; IAGP from OMIM; IAGP from ClinVar PMID:25741868

Disease: NEURODEVELOPMENTAL DISORDER WITH HEARING LOSS AND SPASTICITY
This disease is characterized by hearing loss, global developmental delay/impaired intellectual development, spastic-dystonic cerebral palsy, focal or generalized epilepsy, and microcephaly.
Identifier: DOID:9001315
Synonyms: NEDHLS; SPATA5L1-RELATED DISORDER
Parent terms: is a Neurodevelopmental Disorders; is a Hearing Loss; is a Muscle Spasticity
